microRNA set: GO0001158 enhancer sequence specific dna binding
Species: Homo sapiens
Database: miEAA, miRWalk GO mature

microRNAs (13):
- hsa-let-7b-5p
- hsa-let-7d-5p
- hsa-miR-1-3p
- hsa-miR-101-3p
- hsa-miR-128-3p
- hsa-miR-132-3p
- hsa-miR-145-5p
- hsa-miR-148b-3p
- hsa-miR-199a-5p
- hsa-miR-26b-5p
- hsa-miR-335-5p
- hsa-miR-339-5p
- hsa-miR-92a-3p
